hypertrophic cardiomyopathy
Homo sapiens, Harmonizome dataset HPO Gene-Disease Associations

A form of CARDIAC MUSCLE disease, characterized by left and/or right ventricular hypertrophy (HYPERTROPHY, LEFT VENTRICULAR; HYPERTROPHY, RIGHT VENTRICULAR), frequent asymmetrical involvement of the HEART SEPTUM, and normal or reduced left ventricular volume. Risk factors include HYPERTENSION; AORTIC STENOSIS; and gene MUTATION; (FAMILIAL HYPERTROPHIC CARDIOMYOPATHY).. A condition in which the myocardium is hypertrophied without an obvious cause. The hypertrophy is generally asymmetric and may be associated with obstruction of the ventricular outflow tract. (Experimental Factor Ontology, EFO_0000538)

Link: http://compbio.charite.de/hpoweb/showterm?id=HP:0001639
Set type: phenotype
Association: gene-phenotype associations by mapping disease genes to disease phenotypes
Measurement: association by data aggregation

Genes (228):
SLX4, ACADVL, TTPA, LIAS, ACTN2, TMPO, TTN, PEX10, PEX26, DSP, MT-TS1, PRPS1, AGK, MT-CO3, MTO1, PRKAG2, SDHAF1, FANCI, VCL, FASTKD2, FXN, BRCA2, NDUFAF3, CRYAB, FKTN,
ATPAF2, WFS1, PLN, HRAS, NAGA, RFC2, YARS2, TACO1, NDUFAF1, MT-TE, MYL2, COA5, SCO2, NDUFS1, MT-TL1, NDUFB3, MRPL44, TAFAZZIN, MYBPC3, CAV3, CAV1, BCS1L, BAG3, RMRP, TXNRD2,
FANCB, FHL1, KLF1, ANKS6, PSEN1, MT-ND5, COX10, FANCC, RIT1, SCN5A, MT-CO2, FIG4, GABRD, SNAP29, LAMA4, MT-TK, FANCM, FANCL, PRDM16, FANCE, MRPS22, TBL2, SLC22A5, FAH, SLC25A3,
NDUFS3, SKI, GNPTAB, LIMK1, PEX1, VPS13A, DES, MYL3, KCNAB2, DMD, AARS2, IDUA, TMEM70, NDUFS6, NDUFA11, MRPL3, PET100, COL7A1, TPI1, GTF2I, SDHA, DOLK, ELN, KCNJ8, MYOZ2,
PEX14, FANCG, PEX16, NDUFB9, HBB, MLX, PTPN11, NUBPL, AIP, LMNA, FTO, COX7B, PCCB, LAMP2, HSD17B10, TPM1, PHYH, NDUFS4, MYPN, COQ2, NAGLU, MAP2K2, ABCC6, LDB3, TMEM126A,
MT-CO1, MT-TS2, MAP2K1, GLA, GLB1, COX6B1, COX14, HJV, EPG5, SHOC2, TSFM, SOS1, CISD2, PSEN2, RAF1, NRAS, DSG2, TNNI3, SLC2A10, NEXN, PEX2, TGFB1, HAMP, NDUFAF5, FANCF,
PEX7, MT-ND6, MT-ND4, MT-TF, GNS, FBXL4, MT-TQ, AGPAT2, FOXRED1, PEX11B, JUP, MLYCD, IL12B, GATAD1, MT-ND1, ACTC1, BSCL2, FANCA, CSRP3, HLA-B, COX20, NDUFV2, HGSNAT, SGSH, PEX3,
TCAP, ERCC4, BAZ1B, PEX12, FHL2, ABCC9, KRAS, SLC25A4, HADH, ACAD9, CPT2, BRIP1, NDUFAF2, NDUFV1, ATP5F1E, GATA4, MMUT, TNNT2, ANKRD11, MYH7, BRAF, NDUFS2, PEX19, ALMS1, MYH6,
COG7, GTF2IRD1, PALB2, RBM20, NDUFAF4, ELAC2, CLIP2, CALR3, PCCA, NDUFA1, MT-TW, PEX5, FOS, HCCS, FANCD2, RAD51C, TNNC1, MYLK2, NF1, ALG1, PEX6, GPC4, SGCD, MT-TH, PEX13,
CPT1A, DLD, GPC3
